Organism: Drosophila melanogaster
Source: Alliance of Genome Resources curated wild-type expression

Genes expressed here (1):
- tll (tailless): (embryonic stage 11, in situ reporter) PMID:12835380; (embryonic stage 10, in situ reporter) PMID:12835380

Structure: Dd8 neuroblast
Neuroblast 8 of the dorsal deutocerebrum. It displays serial homology to NB3-5 (Urbach et al., 2016). It delaminates in late embryonic stage 8 (Urbach et al., 2016).
Identifier: FBbt:00005954
Parent terms: is a dorsal deutocerebral neuroblast
